# 15735721-Table3

Organism: Homo sapiens
Source: Harmonizome dataset GeneSigDB Published Gene Signatures
Set type: PubMedID
Association: gene-PubMedID associations by PubMedID of publication reporting gene signature
Measurement: association by data aggregation

Genes (107):
- ABCA1 (ATP binding cassette subfamily A member 1)
- ADM (adrenomedullin)
- ANGPTL4 (angiopoietin like 4)
- ATF3 (activating transcription factor 3)
- BCL2A1 (BCL2 related protein A1)
- BCL3 (BCL3 transcription coactivator)
- BCL6 (BCL6 transcription repressor)
- C1R (complement C1r)
- C1S (complement C1s)
- C3 (complement C3)
- CASP4 (caspase 4)
- CCL2 (C-C motif chemokine ligand 2)
- CDKN1B (cyclin dependent kinase inhibitor 1B)
- CEACAM1 (CEA cell adhesion molecule 1)
- CEBPD (CCAAT enhancer binding protein delta)
- CITED2 (Cbp/p300 interacting transactivator with ED-rich tail 2)
- COL5A1 (collagen type V alpha 1 chain)
- CTSB (cathepsin B)
- CTSL (cathepsin L)
- CXCL2 (C-X-C motif chemokine ligand 2)
- DUSP1 (dual specificity phosphatase 1)
- DUSP5 (dual specificity phosphatase 5)
- EFNA1 (ephrin A1)
- EFNB2 (ephrin B2)
- EGFR (epidermal growth factor receptor)
- EIF2AK2 (eukaryotic translation initiation factor 2 alpha kinase 2)
- EPAS1 (endothelial PAS domain protein 1)
- ETS2 (ETS proto-oncogene 2, transcription factor)
- FERMT2 (FERM domain containing kindlin 2)
- FGA (fibrinogen alpha chain)
- FGB (fibrinogen beta chain)
- FGG (fibrinogen gamma chain)
- FLRT3 (fibronectin leucine rich transmembrane protein 3)
- FOSL1 (FOS like 1, AP-1 transcription factor subunit)
- FOSL2 (FOS like 2, AP-1 transcription factor subunit)
- GADD45B (growth arrest and DNA damage inducible beta)
- GATA6 (GATA binding protein 6)
- HCAR3 (hydroxycarboxylic acid receptor 3)
- HERC5 (HECT and RLD domain containing E3 ubiquitin protein ligase 5)
- HLA-DMA (major histocompatibility complex, class II, DM alpha)
- ICAM1 (intercellular adhesion molecule 1)
- IFI27 (interferon alpha inducible protein 27)
- IFI35 (interferon induced protein 35)
- IFI44 (interferon induced protein 44)
- IFI6 (interferon alpha inducible protein 6)
- IFIH1 (interferon induced with helicase C domain 1)
- IFIT1 (interferon induced protein with tetratricopeptide repeats 1)
- IFIT3 (interferon induced protein with tetratricopeptide repeats 3)
- IFITM1 (interferon induced transmembrane protein 1)
- IGFBP1 (insulin like growth factor binding protein 1)
- IL1R1 (interleukin 1 receptor type 1)
- IL4R (interleukin 4 receptor)
- IL6R (interleukin 6 receptor)
- IRF1 (interferon regulatory factor 1)
- IRF7 (interferon regulatory factor 7)
- ISG15 (ISG15 ubiquitin like modifier)
- ISG20 (interferon stimulated exonuclease gene 20)
- JAK2 (Janus kinase 2)
- JUN (Jun proto-oncogene, AP-1 transcription factor subunit)
- JUNB (JunB proto-oncogene, AP-1 transcription factor subunit)
- LBP (lipopolysaccharide binding protein)
- LDLR (low density lipoprotein receptor)
- LYN (LYN proto-oncogene, Src family tyrosine kinase)
- MAFK (MAF bZIP transcription factor K)
- MX1 (MX dynamin like GTPase 1)
- MX2 (MX dynamin like GTPase 2)
- MYC (MYC proto-oncogene, bHLH transcription factor)
- NDRG1 (N-myc downstream regulated 1)
- NFIL3 (nuclear factor, interleukin 3 regulated)
- NPC1 (NPC intracellular cholesterol transporter 1)
- OAS1 (2'-5'-oligoadenylate synthetase 1)
- OAS2 (2'-5'-oligoadenylate synthetase 2)
- OAS3 (2'-5'-oligoadenylate synthetase 3)
- OASL (2'-5'-oligoadenylate synthetase like)
- PDCD2 (programmed cell death 2)
- PLAGL1 (PLAG1 like zinc finger 1)
- PLAU (plasminogen activator, urokinase)
- PLAUR (plasminogen activator, urokinase receptor)
- PLSCR1 (phospholipid scramblase 1)
- RAB27A (RAB27A, member RAS oncogene family)
- SERPINA3 (serpin family A member 3)
- SERPINB1 (serpin family B member 1)
- SERPINB3 (serpin family B member 3)
- SERPINB4 (serpin family B member 4)
- SERPINB9 (serpin family B member 9)
- SERPINE1 (serpin family E member 1)
- SERPINE2 (serpin family E member 2)
- SFN (stratifin)
- SOCS3 (suppressor of cytokine signaling 3)
- SOD2 (superoxide dismutase 2)
- SP110 (SP110 nuclear body protein)
- STAT1 (signal transducer and activator of transcription 1)
- STK17A (serine/threonine kinase 17a)
- TFPI2 (tissue factor pathway inhibitor 2)
- THBD (thrombomodulin)
- THBS1 (thrombospondin 1)
- TMEM184B (transmembrane protein 184B)
- TNFAIP8 (TNF alpha induced protein 8)
- TNFRSF12A (TNF receptor superfamily member 12A)
- TNFSF10 (TNF superfamily member 10)
- TRAF4 (TNF receptor associated factor 4)
- TRIM14 (tripartite motif containing 14)
- TRIM22 (tripartite motif containing 22)
- TRIM5 (tripartite motif containing 5)
- UGCG (UDP-glucose ceramide glucosyltransferase)
- VLDLR (very low density lipoprotein receptor)
- ZFHX3 (zinc finger homeobox 3)

Study: PMID:15735721
Link: http://genesigdb.org/genesigdb/signaturedetail.jsp?signatureId=15735721-Table3
